serotonin-activated cation-selective channel complex
Canis lupus familiaris, Gene Ontology annotations

A protein complex which is capable of serotonin-activated cation-selective channel activity. Mainly found in pre- and postsynaptic membranes of the brain and gastrointestinal tract. Depending on its location it transports Ca2+, Mg2+, Na+ or K+. It is always a pentamer, containing at least the 5HT3A subunit forming 5HT3A homopentamers or 5HT3A/B heteropentamers. In human, 5HT3A/C, A/D and A/E heteropentamers also exist.

Identifier: GO:1904602
Synonyms: 5-HT-3 receptor complex; 5-HT3 receptor complex; 5-hydroxytryptamine receptor 3 complex; 5HT3 receptor complex
Parent terms: is a cation channel complex; is a serotonin receptor complex; is a neurotransmitter receptor complex
Aspect: cellular component
Evidence codes: IBA biological aspect of ancestor; IEA electronic annotation

Genes annotated directly (6):
- HTR3A (5-hydroxytryptamine receptor 3A): part of, IBA; IEA
- HTR3B (5-hydroxytryptamine receptor 3B): part of, IBA; IEA
- HTR3C (5-hydroxytryptamine receptor 3C): part of, IBA
- HTR3E: part of, IBA; IEA
- LOC478649 (5-hydroxytryptamine receptor 3C-like): part of, IBA
- LOC488101 (5-hydroxytryptamine receptor 3C-like): part of, IBA
